# developmental and epileptic encephalopathy 59

Organism: Caenorhabditis elegans
Source: Alliance of Genome Resources disease annotations
Evidence codes: IEA electronic annotation

A developmental and epileptic encephalopathy characterized by severe global developmental delay and onset of seizures in the first months of life that has material basis in heterozygous mutation in the GABBR2 gene on chromosome 9q22.

Associated genes (1):
- gbb-2 (Gamma-aminobutyric acid type B receptor subunit 2): implicated via orthology, IEA based on GABBR2 (Hsa)

Identifier: DOID:0080291
Synonyms: DEE59; early infantile epileptic encephalopathy 59; EIEE59
Parent terms: is a early infantile epileptic encephalopathy; is a autosomal dominant disease; is a developmental and epileptic encephalopathy
